carboxylic acid transport
Homo sapiens, Harmonizome dataset GO Biological Process Annotations 2025

The directed movement of carboxylic acids into, out of or within a cell, or between cells, by means of some agent such as a transporter or pore. Carboxylic acids are organic acids containing one or more carboxyl (COOH) groups or anions (COO-). (Gene Ontology, GO_0046942)

Link: http://amigo.geneontology.org/amigo/term/GO:0046942
Set type: biological process
Association: gene-biological process associations from curated gene annotations
Measurement: association by literature curation

Genes (50):
ABCB1 ABCC1 SFTPA2 SLC13A3 SLC15A4 SLC16A1 SLC16A10 SLC16A14 SLC16A2 SLC16A3 SLC16A4 SLC16A6 SLC16A9 SLC17A5 SLC1A4 SLC1A5 SLC1A7 SLC25A10 SLC25A29 SLC25A44 SLC32A1 SLC36A1 SLC36A2 SLC36A3 SLC36A4
SLC38A1 SLC38A2 SLC38A3 SLC38A5 SLC38A6 SLC38A7 SLC38A9 SLC3A2 SLC43A2 SLC5A12 SLC6A11 SLC6A12 SLC6A13 SLC6A14 SLC6A15 SLC6A17 SLC6A20 SLC6A6 SLC6A7 SLC6A9 SLC7A1 SLC7A2 SLC7A5 SLC7A6 SLC7A8
